# multiple epiphyseal dysplasia 5

Organism: Homo sapiens
Source: Alliance of Genome Resources disease annotations
Evidence codes: IAGP association of genotype and phenotype; IEA electronic annotation

A multiple epiphyseal dysplasia that has material basis in heterozygous mutation in the MATN3 gene on chromosome 2p24.

Associated genes (1):
- MATN3 (matrilin 3): implicated, IAGP | implicated via orthology, IEA based on Matn3 (Mmu)

Identifier: DOID:0070299
Synonyms: BHMED; bilateral hereditary microepiphyseal dysplasia; EDM5; multiple epiphyseal dysplasia, MATN3-related; MULTIPLE EPIPHYSEAL DYSPLASIA TYPE 5
Parent terms: is a autosomal dominant disease; is a multiple epiphyseal dysplasia
